# Brush cell (Tuft cell), Small intestine

Organism: Mus musculus
Source: CellMarker 2.0
Tissue: Small intestine
Condition: normal

Marker genes (97):
- Bmx (BMX non-receptor tyrosine kinase): single-cell sequencing (PMID 29144463)
- Gnai2 (G protein subunit alpha i2): single-cell sequencing (PMID 29144463)
- Rgs2 (regulator of G-protein signaling 2): single-cell sequencing (PMID 29144463)
- Itpr2 (inositol 1,4,5-triphosphate receptor 2): single-cell sequencing (PMID 29144463)
- Bpgm (2,3-bisphosphoglycerate mutase): single-cell sequencing (PMID 29144463)
- Card19 (caspase recruitment domain family, member 19): reported as 1110007C09Rik; single-cell sequencing (PMID 29144463)
- Ltc4s (leukotriene C4 synthase): single-cell sequencing (PMID 29144463)
- Ppp3ca (protein phosphatase 3, catalytic subunit, alpha isoform): single-cell sequencing (PMID 29144463)
- Siglecf (sialic acid binding Ig-like lectin F): single-cell sequencing (PMID 29144463)
- Mlip (muscular LMNA-interacting protein): single-cell sequencing (PMID 29144463)
- Mcub (mitochondrial calcium uniporter dominant negative beta subunit): reported as Ccdc109b; single-cell sequencing (PMID 29144463)
- Pim3 (Pim3, proto-oncogene, serine/threonine kinase): single-cell sequencing (PMID 29144463)
- Reep5 (receptor accessory protein 5): single-cell sequencing (PMID 29144463)
- Pik3r5 (phosphoinositide-3-kinase regulatory subunit 5): single-cell sequencing (PMID 29144463)
- Hck (Hck proto-oncogene, Src family tyrosine kinase): single-cell sequencing (PMID 29144463)
- Coprs (coordinator of PRMT5, differentiation stimulator): single-cell sequencing (PMID 29144463)
- Pou2af2 (POU domain, class 2, associating factor 2): single-cell sequencing (PMID 29144463)
- Tuba1a (tubulin, alpha 1A): single-cell sequencing (PMID 29144463)
- Ptpn6 (protein tyrosine phosphatase, non-receptor type 6): single-cell sequencing (PMID 29144463)
- Trpm5 (transient receptor potential cation channel, subfamily M, member 5): single-cell sequencing (PMID 29144463)
- Plaat3 (phospholipase A and acyltransferase 3): reported as Pla2g16; single-cell sequencing (PMID 29144463)
- Galk1 (galactokinase 1): single-cell sequencing (PMID 29144463)
- Tmem9 (transmembrane protein 9): single-cell sequencing (PMID 29144463)
- Pou2f3 (POU domain, class 2, transcription factor 3): single-cell sequencing (PMID 29144463)
- Vdac3 (voltage-dependent anion channel 3): single-cell sequencing (PMID 29144463)
- Svbp (small vasohibin binding protein): reported as Ccdc23; single-cell sequencing (PMID 29144463)
- Ptpn18 (protein tyrosine phosphatase, non-receptor type 18): single-cell sequencing (PMID 29144463)
- Hmx2 (H6 homeobox 2): single-cell sequencing (PMID 29144463)
- Kctd12 (potassium channel tetramerisation domain containing 12): single-cell sequencing (PMID 29144463)
- Irag2 (inositol 1,4,5-triphosphate receptor associated 2): reported as Lrmp; single-cell sequencing (PMID 29144463)
- Alox5 (arachidonate 5-lipoxygenase): single-cell sequencing (PMID 29144463)
- Tmem141 (transmembrane protein 141): single-cell sequencing (PMID 29144463)
- Acot7 (acyl-CoA thioesterase 7): single-cell sequencing (PMID 29144463)
- Ly6g6d (lymphocyte antigen 6 family member G6D): single-cell sequencing (PMID 29144463)
- Sh2d7 (SH2 domain containing 7): single-cell sequencing (PMID 29144463)
- Pik3cg (phosphatidylinositol-4,5-bisphosphate 3-kinase catalytic subunit gamma): single-cell sequencing (PMID 29144463)
- Ly6g6f (lymphocyte antigen 6 family member G6F): single-cell sequencing (PMID 29144463)
- Inpp5d (inositol polyphosphate-5-phosphatase D): single-cell sequencing (PMID 29144463)
- Bcl2l14 (BCL2 like 14): single-cell sequencing (PMID 29144463)
- Myo1b (myosin IB): single-cell sequencing (PMID 29144463)
- Ethe1 (ethylmalonic encephalopathy 1): single-cell sequencing (PMID 29144463)
- Tspan6 (tetraspanin 6): single-cell sequencing (PMID 29144463)
- Ccdc28b (coiled coil domain containing 28B): single-cell sequencing (PMID 29144463)
- Inpp5b (inositol polyphosphate-5-phosphatase B): single-cell sequencing (PMID 29144463)
- Vav1 (vav guanine nucleotide exchange factor 1): single-cell sequencing (PMID 29144463)
- Ndufaf3 (NADH:ubiquinone oxidoreductase complex assembly factor 3): single-cell sequencing (PMID 29144463)
- Ptgs1 (prostaglandin-endoperoxide synthase 1): single-cell sequencing (PMID 29144463)
- Plcg2 (phospholipase C, gamma 2): single-cell sequencing (PMID 29144463)
- Cd24a (CD24a antigen): single-cell sequencing (PMID 29144463)
- Krt23 (keratin 23): single-cell sequencing (PMID 29144463)
- Krt18 (keratin 18): single-cell sequencing (PMID 29144463)
- Tmem176a (transmembrane protein 176A): single-cell sequencing (PMID 29144463)
- Arpc5 (actin related protein 2/3 complex, subunit 5): single-cell sequencing (PMID 29144463)
- Dclk1 (doublecortin-like kinase 1): single-cell sequencing (PMID 29144463)
- Nebl (nebulette): single-cell sequencing (PMID 29144463)
- Limd2 (LIM domain containing 2): single-cell sequencing (PMID 29144463)
- Fam221a (family with sequence similarity 221, member A): single-cell sequencing (PMID 29144463)
- Pla2g4a (phospholipase A2, group IVA (cytosolic, calcium-dependent)): single-cell sequencing (PMID 29144463)
- Gng13 (guanine nucleotide binding protein (G protein), gamma 13): single-cell sequencing (PMID 29144463)
- Hpgds (hematopoietic prostaglandin D synthase): single-cell sequencing (PMID 29144463)
- Zfp428 (zinc finger protein 428): single-cell sequencing (PMID 29144463)
- Rbm38 (RNA binding motif protein 38): single-cell sequencing (PMID 29144463)
- Snrnp25 (small nuclear ribonucleoprotein 25 (U11/U12)): single-cell sequencing (PMID 29144463)
- Smpx (small muscle protein, X-linked): single-cell sequencing (PMID 29144463)
- Ffar3 (free fatty acid receptor 3): single-cell sequencing (PMID 29144463)
- Sec14l1 (SEC14-like lipid binding 1): single-cell sequencing (PMID 29144463)
- Lect2 (leukocyte cell-derived chemotaxin 2): single-cell sequencing (PMID 29144463)
- Gga2 (golgi associated, gamma adaptin ear containing, ARF binding protein 2): single-cell sequencing (PMID 29144463)
- Matk (megakaryocyte-associated tyrosine kinase): single-cell sequencing (PMID 29144463)
- 2210016L21Rik (RIKEN cDNA 2210016L21 gene): single-cell sequencing (PMID 29144463)
- Inpp5j (inositol polyphosphate 5-phosphatase J): single-cell sequencing (PMID 29144463)
- Agt (angiotensinogen): single-cell sequencing (PMID 29144463)
- Atp2a3 (ATPase, Ca++ transporting, ubiquitous): single-cell sequencing (PMID 29144463)
- Lima1 (LIM domain and actin binding 1): single-cell sequencing (PMID 29144463)
- Gimap1 (GTPase, IMAP family member 1): single-cell sequencing (PMID 29144463)
- Adh1 (alcohol dehydrogenase 1 (class I)): single-cell sequencing (PMID 29144463)
- Pygl (liver glycogen phosphorylase): single-cell sequencing (PMID 29144463)
- Fyb1 (FYN binding protein 1): single-cell sequencing (PMID 29144463)
- Rac2 (Rac family small GTPase 2): single-cell sequencing (PMID 29144463)
- Avil (advillin): single-cell sequencing (PMID 29144463)
- Skap2 (src family associated phosphoprotein 2): single-cell sequencing (PMID 29144463)
- Gprc5c (G protein-coupled receptor, family C, group 5, member C): single-cell sequencing (PMID 29144463)
- Il13ra1 (interleukin 13 receptor, alpha 1): single-cell sequencing (PMID 29144463)
- Bub3 (BUB3 mitotic checkpoint protein): single-cell sequencing (PMID 29144463)
- Tmem176b (transmembrane protein 176B): single-cell sequencing (PMID 29144463)
- Nt5c3 (5'-nucleotidase, cytosolic III): single-cell sequencing (PMID 29144463)
- Aldh2 (aldehyde dehydrogenase 2, mitochondrial): single-cell sequencing (PMID 29144463)
- Ildr1 (immunoglobulin-like domain containing receptor 1): single-cell sequencing (PMID 29144463)
- Spib (Spi-B transcription factor (Spi-1/PU.1 related)): single-cell sequencing (PMID 29144463)
- Alox5ap (arachidonate 5-lipoxygenase activating protein): single-cell sequencing (PMID 29144463)
- Cd47 (CD47 antigen (Rh-related antigen, integrin-associated signal transducer)): single-cell sequencing (PMID 29144463)
- Rgs13 (regulator of G-protein signaling 13): single-cell sequencing (PMID 29144463)
- Tmem45b (transmembrane protein 45b): single-cell sequencing (PMID 29144463)
- Asah1 (N-acylsphingosine amidohydrolase 1): single-cell sequencing (PMID 29144463)
- Mocs2 (molybdenum cofactor synthesis 2): single-cell sequencing (PMID 29144463)
- Pea15a (proliferation and apoptosis adaptor protein 15A): single-cell sequencing (PMID 29144463)
- Csk (c-src tyrosine kinase): single-cell sequencing (PMID 29144463)

Cell Ontology: CL:0002204
Papers: A single-cell survey of the small intestinal epithelium. Nature 2017 (PMID 29144463)
